larval transverse nerve
Drosophila melanogaster, Alliance of Genome Resources curated wild-type expression

Nerve that exits the ventral nerve cord at the dorsal midline and bifurcates to form two lateral branches to the periphery (Gorczyca et al., 1994; Santos et al., 2006). These nerves are only found in abdominal segments (Gorczyca et al., 1994; Santos et al., 2006).

Identifier: FBbt:00001996
Synonyms: larval segment boundary nerve; larval TN; larval TVN
Parent terms: is a larval abdominal nerve

Genes expressed here (3):
- dimm (dimmed): (third instar larval stage, in situ reporter) PMID:12642483
- bon (bonus): (third instar larval stage, in situ reporter)
- pum (pumilio): (third instar larval stage, in situ reporter)
